microRNA set: BLOC-1 complex
Species: Homo sapiens
Database: miEAA, miRPathDB GO Cellular component mature

microRNAs (1):
- hsa-miR-218-5p
